# CCAGGGA

Organism: Homo sapiens
Source: miEAA, miRBase Seed family mature

microRNAs (1):
- hsa-miR-7113-5p
